mitochondrial outer membrane permeabilization
Drosophila melanogaster, Gene Ontology annotations

The process by which the mitochondrial outer membrane becomes permeable to the passing of proteins and other molecules from the intermembrane space to the cytosol as part of the apoptotic signaling pathway.

Identifier: GO:0097345
Synonyms: mitochondrion outer membrane permeabilization; MOMP
Parent terms: is a positive regulation of mitochondrial membrane permeability involved in apoptotic process; part of apoptotic signaling pathway
Aspect: biological process
Evidence codes: ISS sequence or structural similarity

Genes annotated directly (1):
- Miro (Mitochondrial Rho): involved in, ISS
